Organism: Xenopus tropicalis
Source: Gene Ontology annotations
Aspect: molecular function
Evidence codes: ISS sequence or structural similarity

Genes annotated directly (1):
- smarcal1: enables, ISS

GO term: ATP-dependent DNA/DNA annealing activity
An ATP-dependent activity that facilitates the formation of a complementary double-stranded DNA molecule.
Identifier: GO:0036310
Synonyms: nucleoside-triphosphatase activity involved in DNA annealing
Parent terms: is a ATP-dependent activity, acting on DNA; is a DNA/DNA annealing activity
